Organism: Homo sapiens
Source: miEAA, miRTarBase mature

microRNAs (14):
- hsa-miR-1200
- hsa-miR-1226-5p
- hsa-miR-335-5p
- hsa-miR-378a-5p
- hsa-miR-3915
- hsa-miR-3928-3p
- hsa-miR-4324
- hsa-miR-516a-3p
- hsa-miR-516b-3p
- hsa-miR-544b
- hsa-miR-6734-5p
- hsa-miR-6804-5p
- hsa-miR-6834-5p
- hsa-miR-7162-5p

microRNA set: ASTN1
